Relations of Homo sapiens ZNF628 in curated interaction databases, through Pathway Commons

ZNF628 interacts with CCAT1 (BioGRID) [PMID 34431227]; EFEMP1 (IntAct/BioGRID) [PMID 28514442, 33961781]; EXOC8 (IntAct/BioGRID) [PMID 32296183]; FBLN2 (BioGRID) [PMID 33961781]; GOLGA6L9 (IntAct/BioGRID) [PMID 32296183]; LTBP2 (BioGRID) [PMID 33961781]; MIEF2 (IntAct/BioGRID) [PMID 32296183]; NOTCH2 (BioGRID) [PMID 33961781]; P4HA1 (BioGRID) [PMID 33961781]; PASK (BioGRID) [PMID 24778252]; PRKN (BioGRID) [PMID 35256949]; SCRIB (BioGRID) [PMID 33961781]; TOP3B (BioGRID) [PMID 35748872]; VIRMA (BioGRID) [PMID 29507755].